Set: prickle1
Species: Homo sapiens
Database: Harmonizome dataset GeneRIF Biological Term Annotations
Description: prickle homolog 1 (Drosophila). This gene encodes a nuclear receptor that may be a negative regulator of the Wnt/beta-catenin signaling pathway. The encoded protein localizes to the nuclear membrane and has been implicated in the nuclear trafficking of the transcription repressors REST/NRSF and REST4. Mutations in this gene have been linked to progressive myoclonus epilepsy. Alternate splicing results in multiple transcript variants. A pseudogene of this gene is found on chromosome 3. [provided by RefSeq, Sep 2009] (NCBI Entrez Gene Database, 144165)
Set type: biological term
Association: gene-biological term associations from literature-supported statements describing functions of genes
Measurement: association by literature curation

Genes (5):
- MINK1 (misshapen like kinase 1)
- PRICKLE2 (prickle planar cell polarity protein 2)
- PRICKLE1 (prickle planar cell polarity protein 1)
- DVL3 (dishevelled segment polarity protein 3)
- SYN1 (synapsin I)
